Rgs9bp
Mus musculus, miEAA, miRTarBase mature

microRNAs (7):
mmu-miR-1927, mmu-miR-3076-5p, mmu-miR-3103-3p, mmu-miR-466d-5p, mmu-miR-466i-5p, mmu-miR-466k, mmu-miR-466l-5p
